Organism: Homo sapiens
Source: Harmonizome dataset GeneRIF Biological Term Annotations
Set type: biological term
Association: gene-biological term associations from literature-supported statements describing functions of genes
Measurement: association by literature curation

Genes (16):
- ADAMTS13 (ADAM metallopeptidase with thrombospondin type 1 motif 13)
- ANXA2 (annexin A2)
- AVP (arginine vasopressin)
- CD40LG (CD40 ligand)
- CPB2 (carboxypeptidase B2)
- F3 (coagulation factor III, tissue factor)
- F5 (coagulation factor V)
- F7 (coagulation factor VII)
- P2RY12 (purinergic receptor P2Y12)
- PROC (protein C, inactivator of coagulation factors Va and VIIIa)
- SDC1 (syndecan 1)
- SELP (selectin P)
- SERPINE1 (serpin family E member 1)
- TFPI (tissue factor pathway inhibitor)
- THBD (thrombomodulin)
- VWF (von Willebrand factor)

Gene list: coagulopathy
